# A2NVP9 (part 3 of 4)

Organism: Homo sapiens
Source: GTRD 20.06
Method: at least one ChIP-seq meta-cluster of the factor in the promoter, -1000 to +100 bp from the transcription start site

Bound genes, continued:
HMGCS2, HMGN1, HMGN1P13, HMGN3, HMGN4, HMGN5, HMGXB3, HMGXB4, HMMR, HMOX2, HNRNPA0, HNRNPA1, HNRNPAB, HNRNPC, HNRNPD, HNRNPDL, HNRNPF, HNRNPH3, HNRNPK, HNRNPL, HNRNPLL, HNRNPM, HNRNPR, HNRNPU, HNRNPUL1,
HNRNPUL2, HNRNPUL2-BSCL2, HOMER1, HOMER2, HOMEZ, HOOK1, HOOK2, HOPX, HOXA-AS3, HOXA10, HOXA11-AS, HOXA3, HOXA9, HOXB13, HOXC12, HOXC13, HOXC4, HOXD9, HP1BP3, HPCAL1, HPDL, HPF1, HPGD, HPN, HPS1,
HPS3, HPS4, HPS5, HPS6, HRAS, HRCT1, HROB, HS1BP3, HS2ST1, HS3ST1, HS3ST3B1, HS6ST1, HSBP1L1, HSD11B2, HSD17B4, HSD17B7, HSD3B1, HSD52, HSF2, HSF2BP, HSH2D, HSP90AA1, HSP90AB1, HSP90B1, HSP90B2P,
HSPA13, HSPA1B, HSPA4, HSPA5, HSPA5-DT, HSPA9, HSPB1, HSPB6, HSPBP1, HSPD1, HSPE1, HSPE1-MOB4, HSPG2, HSPH1, HTATSF1, HTD2, HTR5A, HTRA2, HTT, HTT-AS, HUS1, HUWE1, HYAL2, HYAL4, HYCC1,
HYCC2, HYKK, HYOU1, HYPK, IAH1, IARS1, IARS2, IBA57, IBA57-DT, IBTK, ICA1, ICA1L, ICAM3, ICE1, ICE2, ICMT, ICMT-DT, ID1, ID2, ID2-AS1, IDE, IDH1, IDH3A, IDH3B, IDH3G,
IDI1, IDO1, IER2, IER3IP1, IER5, IER5L, IFI27L1, IFI44, IFI44L, IFI6, IFIT2, IFIT5, IFRD1, IFRD2, IFT122, IFT140, IFT20, IFT27, IFT38, IFT43, IFT46, IFT52, IFT54, IFT56, IFT57,
IFT74, IFT74-AS1, IFT80, IFTAP, IGF1R, IGF2BP3, IGF2R, IGHMBP2, IGHV3-22, IGHV3-29, IGHV3-35, IGHV3-42, IGHV3-48, IGHV3-54, IGHV3-63, IGHV4-28, IGHV4-30-2, IGHVIII-13-1, IGHVIII-47-1, IGLV3-21, IGSF5, IGSF8, IGSF9, IGSF9B, IK,
IKBKB, IKBKB-DT, IKBKG, IKZF2, IKZF3, IKZF4, IKZF5, IL11RA, IL13RA1, IL15RA, IL16, IL17D, IL17RA, IL17RC, IL1RN, IL20, IL20RA, IL22RA2, IL23A, IL4R, IL5, IL5RA, IL6ST, IL6ST-DT, ILF2,
ILF3, ILF3-DT, ILK, ILKAP, IMMP1L, IMP3, IMP4, IMPA1, IMPA2, IMPACT, IMPDH2, IMPG1, INAVA, INCA1, INCENP, ING1, ING2, ING2-DT, ING3, ING4, ING5, INIP, INKA2, INKA2-AS1, INMT,
INMT-MINDY4, INO80, INO80B, INO80B-WBP1, INO80C, INO80E, INPP5A, INPP5B, INPP5F, INPP5K, INPPL1, INSIG1, INSIG1-DT, INSL5, INSL6, INSR, INTS1, INTS10, INTS11, INTS12, INTS13, INTS14, INTS15, INTS2, INTS3,
INTS4, INTS5, INTS6, INTS6-AS1, INTS8, INTS9, IP6K1, IP6K2, IPCEF1, IPO11, IPO13, IPO4, IPO5, IPO9, IPO9-AS1, IPPK, IQANK1, IQCC, IQCE, IQCH, IQCH-AS1, IQCK, IQCN, IQGAP1, IQGAP2,
IQSEC1, IQUB, IRAG1-AS1, IRAG2, IRAK1, IRAK4, IREB2, IRF1, IRF2, IRF2-DT, IRF2BP2, IRF2BPL, IRF3, IRF5, IRF6, IRF7, IRF9, IRGQ, IRS1, IRS2, IRX3, IRX5, ISCA2, ISCU, ISG20,
ISG20L2, ISLR2, ISM1, ISOC1, ISOC2, IST1, ISX, ISY1, ISY1-RAB43, ITFG2, ITFG2-AS1, ITGA1, ITGA11, ITGA3, ITGA7, ITGAE, ITGAV, ITGB1, ITGB1-DT, ITGB1BP1, ITGB2, ITGB3BP, ITGB5, ITGB7, ITGB8,
ITIH4, ITIH5, ITM2B, ITPA, ITPK1, ITPKB, ITPKC, ITPR1, ITPR1-DT, ITPRID1, ITPRID2, ITPRIP, ITSN1, IVD, IWS1, IYD, IZUMO4, JAK2, JAK3, JAKMIP1, JAKMIP1-DT, JAKMIP2, JARID2, JARID2-AS1, JCAD,
JKAMP, JMJD1C, JMJD4, JMJD6, JMJD7, JMJD7-PLA2G4B, JMJD8, JMY, JOSD1, JOSD2, JPH4, JPT1, JPT2, JPX, JRK, JRKL, JSRP1, JUN, JUNB, JUND, JUP, KANK1, KANK2, KANK3, KANSL1,
KANSL1L, KANSL2, KANSL3, KANTR, KAT14, KAT5, KAT6A, KAT6B, KAT7, KAT8, KATNA1, KATNB1, KATNBL1, KBTBD11, KBTBD11-OT1, KBTBD2, KBTBD4, KBTBD6, KBTBD6-DT, KBTBD7, KCNAB1, KCNAB2, KCNB1, KCNC1, KCNC2,
KCNC3, KCND2, KCND3-IT1, KCNG1, KCNG3, KCNH8, KCNIP2, KCNIP2-AS1, KCNIP4, KCNJ1, KCNJ10, KCNJ11, KCNJ16, KCNJ2, KCNJ2-AS1, KCNJ3, KCNJ4, KCNK1, KCNK10, KCNK13, KCNMB2, KCNMB4, KCNN2, KCNQ1OT1, KCNS3,
KCNU1, KCTD10, KCTD16, KCTD18, KCTD2, KCTD20, KCTD21, KCTD21-AS1, KCTD3, KCTD5, KCTD6, KCTD7, KCTD9, KDELR2, KDF1, KDM1A, KDM1B, KDM2A, KDM3A, KDM3B, KDM4A, KDM4B, KDM4D, KDM5A, KDM5B,
KDM5C, KDM6A, KDM6B, KDR, KDSR, KEAP1, KHDC4, KHDRBS1, KHDRBS3, KHK, KHNYN, KHSRP, KIAA0232, KIAA0319L, KIAA0408, KIAA0586, KIAA0753, KIAA0825, KIAA0930, KIAA1143, KIAA1191, KIAA1217, KIAA1328, KIAA1671, KIAA2013,
KIF13A, KIF14, KIF15, KIF16B, KIF18A, KIF18B, KIF1B, KIF1C, KIF20A, KIF20B, KIF21A, KIF22, KIF23, KIF23-AS1, KIF25, KIF26B, KIF2C, KIF9, KIFAP3, KIFC1, KIFC2, KIN, KITLG, KIZ, KIZ-AS1,
KLC1, KLC2, KLC4, KLF10, KLF13, KLF4, KLF5, KLF6, KLF7, KLHDC10, KLHDC2, KLHDC4, KLHDC8A, KLHL12, KLHL17, KLHL18, KLHL2, KLHL20, KLHL21, KLHL22, KLHL25, KLHL26, KLHL28, KLHL4, KLHL7,
KLHL8, KLHL9, KLK15, KLK2, KLK3, KLK4, KLKB1, KLKP1, KLLN, KLRC2, KLRC3, KLRG1, KLRK1, KMO, KMT2A, KMT2C, KMT2D, KMT2E, KMT5A, KMT5B, KMT5C, KNSTRN, KNTC1, KPNA2, KPNA4,
KPNA5, KPNA6, KPNB1, KPNB1-DT, KPTN, KRABD1-AS1, KRABD2, KRABD3, KRABD5, KRAS, KREMEN1, KRIT1, KRR1, KRT12, KRT15, KRT18, KRT18P34, KRT18P46, KRT18P57, KRT2, KRT20, KRT4, KRT7, KRT8, KRT80,
KRT8P14, KRT8P19, KRTAP1-4, KRTAP12-2, KRTAP13-2, KRTAP13-5P, KRTAP20-4, KRTAP3-1, KRTAP3-3, KRTAP5-14P, KRTAP5-7, KRTAP5-AS1, KRTAP9-6, KRTCAP2, KRTCAP3, KSR2, KTN1, KTN1-AS1, KY, KYAT1, KYAT3, L2HGDH, L3MBTL2, LACTB, LACTB2-AS1,
LAD1, LAMA1, LAMA3, LAMA5, LAMA5-AS1, LAMB1, LAMB3, LAMC1, LAMP1, LAMTOR1, LAMTOR4, LAMTOR5, LAMTOR5-AS1, LANCL2, LAP3, LAPTM4A, LARGE1, LARP1, LARP1B, LARP4B, LARP7, LARS2, LAS1L, LAT2, LBR,
LCA5, LCA5L, LCEP4, LCLAT1, LCMT1, LCMT1-AS1, LCMT2, LCORL, LCP1, LCP2, LDAH, LDHA, LDHB, LDLR, LDLRAD4, LDLRAD4-AS1, LEF1, LEKR1, LEMD2, LEMD3, LENG1, LENG8, LENG8-AS1, LEO1, LEPR,
LEPROT, LETMD1, LFNG, LGALS12, LGALS3BP, LGALS8, LGI1, LGI3, LHFPL3, LHX4, LHX9, LIAS, LIFR, LIG3, LIG4, LIMA1, LIMCH1, LIMD1, LIMK2, LIMS1, LIMS1-AS1, LIN37, LIN52, LIN54, LIN7C,
LIN9, LINC-PINT, LINC00160, LINC00161, LINC00240, LINC00261, LINC00283, LINC00343, LINC00345, LINC00448, LINC00472, LINC00474, LINC00536, LINC00559, LINC00574, LINC00604, LINC00609, LINC00613, LINC00620, LINC00665, LINC00667, LINC00680, LINC00689, LINC00836, LINC00852,
LINC00853, LINC00867, LINC00877, LINC00879, LINC00885, LINC00886, LINC00896, LINC00898, LINC00901, LINC00908, LINC00929, LINC00940, LINC00957, LINC00964, LINC01031, LINC01069, LINC01074, LINC01093, LINC01116, LINC01126, LINC01128, LINC01133, LINC01194, LINC01229, LINC01252,
LINC01275, LINC01310, LINC01315, LINC01322, LINC01337, LINC01339, LINC01354, LINC01370, LINC01399, LINC01409, LINC01411, LINC01431, LINC01435, LINC01446, LINC01451, LINC01482, LINC01497, LINC01499, LINC01535, LINC01547, LINC01549, LINC01569, LINC01572, LINC01586, LINC01592,
LINC01607, LINC01619, LINC01623, LINC01664, LINC01695, LINC01697, LINC01703, LINC01745, LINC01767, LINC01775, LINC01777, LINC01778, LINC01781, LINC01844, LINC01925, LINC01926, LINC01929, LINC01944, LINC01960, LINC01972, LINC01978, LINC01987, LINC01992, LINC02002, LINC02024,
LINC02028, LINC02029, LINC02052, LINC02055, LINC02057, LINC02066, LINC02115, LINC02122, LINC02205, LINC02226, LINC02268, LINC02276, LINC02288, LINC02289, LINC02293, LINC02297, LINC02321, LINC02343, LINC02345, LINC02352, LINC02356, LINC02361, LINC02389, LINC02400, LINC02406,
LINC02408, LINC02410, LINC02412, LINC02418, LINC02453, LINC02465, LINC02511, LINC02517, LINC02518, LINC02532, LINC02545, LINC02593, LINC02608, LINC02614, LINC02615, LINC02624, LINC02652, LINC02658, LINC02662, LINC02709, LINC02724, LINC02727, LINC02752, LINC02777, LINC02790,
LINC02791, LINC02831, LINC02841, LINC02844, LINC02845, LINC02846, LINC02863, LINC02870, LINC02889, LINC02941, LINC02950, LINC02965, LINC02984, LINC02985, LINC02997, LINC03007, LINC03009, LINC03011, LINC03013, LINC03017, LINC03064, LINC03100, LINC03107, LINC03122, LINC03143,
LINC03146, LINS1, LIPG, LIPT2, LIPT2-AS1, LITAF, LITATS1, LIX1L-AS1, LLGL1, LLGL2, LLPH, LLPH-DT, LMAN1, LMAN2, LMAN2L, LMBR1, LMBR1L, LMBRD1, LMBRD2, LMCD1, LMF1, LMF2, LMNB1, LMNB1-DT, LMNTD1,
LMNTD2, LMO1, LMO4, LMO7, LMOD3, LMTK2, LMX1B, LMX1B-DT, LNC-LBCS, LNCATV, LNCOG, LNP1, LNPEP, LNPK, LNX2, LOC100128770, LOC100129434, LOC100129607, LOC100129734, LOC100130602, LOC100130612, LOC100288637, LOC100418885, LOC100419318, LOC100420320,
LOC100420845, LOC100421273, LOC100421347, LOC100421622, LOC100422189, LOC100422399, LOC100422638, LOC100505774, LOC100506235, LOC100507250, LOC100508046, LOC100533667, LOC100652758, LOC100652967, LOC100996437, LOC100996660, LOC101926907, LOC101927143, LOC101927259, LOC101927410, LOC101927572, LOC101927609, LOC101927661, LOC101927702, LOC101927822,
LOC101928008, LOC101928253, LOC101928628, LOC101928893, LOC101928894, LOC101929566, LOC101929609, LOC102546299, LOC102723413, LOC102723670, LOC102723878, LOC102724768, LOC105274304, LOC105369167, LOC105369515, LOC105369728, LOC105369885, LOC105369911, LOC105370532, LOC105370777, LOC105370921, LOC105370969, LOC105370997, LOC105371083, LOC105371401,
LOC105371597, LOC105371757, LOC105372295, LOC105372430, LOC105372480, LOC105372710, LOC105373277, LOC105373757, LOC105373974, LOC105374041, LOC105374088, LOC105374235, LOC105374655, LOC105375483, LOC105375523, LOC105375638, LOC105375743, LOC105375851, LOC105375976, LOC105375992, LOC105377134, LOC105377261, LOC105377329, LOC105379342, LOC107984010,
LOC107985101, LOC107985535, LOC107986448, LOC107986453, LOC107986951, LOC112268032, LOC122526780, LOC124900193, LOC124900204, LOC124900267, LOC124900275, LOC124900285, LOC124900298, LOC124900322, LOC124900349, LOC124900356, LOC124900361, LOC124900425, LOC124900430, LOC124900438, LOC124900476, LOC124900481, LOC124900520, LOC124900522, LOC124900539,
LOC124900540, LOC124900561, LOC124900562, LOC124900775, LOC124901020, LOC124901405, LOC124901582, LOC124902045, LOC124902062, LOC124902108, LOC124902280, LOC124902439, LOC124902453, LOC124902629, LOC124902769, LOC124903031, LOC124903074, LOC124903372, LOC124903420, LOC124903423, LOC124903629, LOC124903667, LOC124903931, LOC124903956, LOC124904039,
LOC124904048, LOC124904154, LOC124904242, LOC124904522, LOC124904544, LOC124904546, LOC124904721, LOC124904795, LOC124904802, LOC124904890, LOC124904917, LOC124905067, LOC124905119, LOC124905166, LOC124906209, LOC124906380, LOC124909383, LOC127814295, LOC283299, LOC392266, LOC441887, LOC644169, LOC645967, LOC646012, LOC646804,
LOC651644, LOC729732, LOC730668, LOH12CR2, LOLI1, LONP1, LONP2, LONRF1, LOX, LOXL1-AS1, LPA, LPAR6, LPCAT2, LPCAT3, LPIN1, LPIN2, LPIN3, LPO, LPP, LPP-AS2, LPXN, LRATD2, LRBA, LRBA-AS1, LRCH3,
LRCH4, LRFN2, LRFN4, LRIF1, LRIG1, LRIG2, LRIG2-DT, LRIG3, LRIT3, LRMDA, LRP10, LRP12, LRP4, LRP4-AS1, LRP5L, LRP6, LRPPRC, LRR1, LRRC1, LRRC14, LRRC23, LRRC24, LRRC26, LRRC27, LRRC28,
LRRC3, LRRC3-DT, LRRC31, LRRC36, LRRC37A14P, LRRC37A3, LRRC37A5P, LRRC37B, LRRC40, LRRC41, LRRC42, LRRC45, LRRC46, LRRC47, LRRC49, LRRC4C, LRRC51, LRRC52-AS1, LRRC56, LRRC57, LRRC58, LRRC59, LRRC61, LRRC74B, LRRC78P,
LRRC8A, LRRC8D, LRRC8E, LRRC9, LRRFIP2, LRRIQ1, LRSAM1, LRWD1, LSAMP, LSG1, LSM1, LSM14A, LSM14B, LSM1P2, LSM4, LSM5, LSM6, LSM7, LSM8, LSR, LTAP1, LTB4R, LTBP1, LTBP3, LTBR,
LTF, LTK, LTN1, LTO1, LTV1, LUADT1, LUC7L2, LUC7L3, LUM, LURAP1L-AS1, LYAR, LYN, LYNX1, LYPLA2, LYPLAL1, LYRM1, LYRM4, LYRM7, LYSET, LYSMD1, LZIC, LZTFL1, LZTR1, LZTS3, M6PR,
MAB21L3, MACC1-OT1, MACF1, MACO1, MACROD1, MACROD2, MACROH2A1, MAD1L1, MAD2L1, MAD2L1BP, MAD2L2, MADCAM1, MAEA, MAF, MAF1, MAFA, MAFB, MAFG, MAFK, MAFTRR, MAGEA12, MAGI1, MAGI2, MAGI3, MAGOH,
MAGOH-DT, MAGOHB, MAHAC, MAIP1, MAK16, MALAT1, MALL, MALSU1, MALT1, MAMDC2, MAML2, MAML3, MAN1B1, MAN2A2, MAN2C1, MANBAL, MANCR, MANF, MANSC1, MAOA, MAP10, MAP1A, MAP1B, MAP1LC3B, MAP1S,
MAP2, MAP2K1, MAP2K2, MAP2K3, MAP2K5, MAP2K6, MAP3K1, MAP3K11, MAP3K12, MAP3K13, MAP3K2, MAP3K2-DT, MAP3K3, MAP3K4, MAP3K4-AS1, MAP3K5, MAP3K6, MAP3K7, MAP3K7CL, MAP3K8, MAP3K9, MAP3K9-DT, MAP4, MAP4K1, MAP4K2,
MAP4K3, MAP4K3-DT, MAP4K4, MAP4K5, MAP7, MAP7-AS1, MAP7D1, MAP9, MAPDA, MAPK10, MAPK12, MAPK14, MAPK1IP1L, MAPK4, MAPK6, MAPK8, MAPK8IP1, MAPK9, MAPKAPK2, MAPKAPK3, MAPKAPK5, MAPKAPK5-AS1, MAPKBP1, MAPRE3-AS1, MARCHF10,
MARCHF2, MARCHF3, MARCHF5, MARCHF6, MARCHF6-DT, MARCHF7, MARCHF8, MARF1, MARK2, MARK2P13, MARK3, MARK4, MARS1, MARS2, MARVELD2, MARVELD3, MASP1, MAST1, MAST2, MAST4, MASTL, MAT2A, MAT2B, MATCAP1, MATCAP2,
MATN2, MATR3, MAX, MAZ, MB, MBD1, MBD2, MBD3, MBD3L1, MBD4, MBD5, MBD6, MBIP, MBLAC2, MBNL1, MBNL1-AS1, MBOAT2, MBP, MBTD1, MBTPS1, MBTPS2, MCAT, MCC, MCCC1, MCCC2,
MCEE, MCF2L, MCF2L2, MCFD2, MCHR1, MCM10, MCM2, MCM3, MCM3AP, MCM4, MCM5, MCM6, MCM7, MCM8, MCM8-AS1, MCMBP, MCOLN1, MCPH1, MCPH1-DT, MCRIP2, MCRS1, MCTP1, MCTS1, MDC1, MDGA2,
MDH1, MDH1B, MDH2, MDM2, MDM4, MDN1, MDS2, ME1, ME2, MEAF6, MEAK7, MECP2, MECR, MED1, MED10, MED11, MED12L, MED13L, MED15, MED17, MED18, MED19, MED20, MED22, MED23,
MED24, MED25, MED26, MED29, MED30, MED31, MED4, MED6, MED8, MED9, MEF2A, MEF2C, MEF2C-AS1, MEF2D, MEGF9, MEIG1, MEIOSIN, MEIS1, MEIS2, MELK, MELTF-AS1, MEMO1, MEN1, MERTK, MESD,
MESP1, MEST, METAP1, METAP1D, METAP2, Metazoa_SRP, METTL1, METTL13, METTL14, METTL14-DT, METTL15, METTL16, METTL17, METTL18, METTL21A, METTL23, METTL25, METTL25B, METTL26, METTL2A, METTL2B, METTL3, METTL4, METTL8, METTL9,
MEX3B, MEX3C, MFAP1, MFAP3, MFF, MFF-DT, MFGE8, MFN1, MFN2, MFSD1, MFSD11, MFSD12, MFSD6, MFSD8, MGAT1, MGAT2, MGAT5, MGMT, MGP, MGRN1, MGST2, MGST3, MHENCR, MIA2, MIA2-AS1,
MIA3, MIB2, MICAL1, MICAL2, MICAL3, MICALL1, MICALL2, MICU2, MICU3, MIDEAS, MIDN, MIEF1, MIEF2, MIEN1, MIER1, MIER2, MIF, MIGA1, MIGA2, MIIP, MILIP, MIMS1, MIMS2, MINCR, MINDY1,
MIOX, MIPEP, MIPEPP3, MIPOL1, MIR103B2, MIR1207, MIR1269A, MIR1273C, MIR1284, MIR1286, MIR1302-3, MIR1302-4, MIR1538, MIR17HG, MIR181A2HG, MIR190A, MIR1915, MIR1915HG, MIR203A, MIR210, MIR210HG, MIR211, MIR2113HG, MIR22HG, MIR2909,
MIR300, MIR30A, MIR3137, MIR3163, MIR3173, MIR3178, MIR3180-5, MIR3181, MIR3188, MIR3189, MIR3193, MIR320A, MIR324, MIR361, MIR3617, MIR3621, MIR3622B, MIR3650, MIR3659HG, MIR3678, MIR374A, MIR375, MIR378D2HG, MIR378G, MIR378J,
MIR382, MIR3921, MIR3926-2, MIR3928, MIR3934, MIR3936, MIR4251, MIR4256, MIR4259, MIR4279, MIR4295, MIR4307, MIR4422HG, MIR4427, MIR4428, MIR4429, MIR4446, MIR4453HG, MIR4455, MIR4458HG, MIR4470, MIR4477A, MIR4479, MIR4482, MIR4495,
MIR4500HG, MIR4501, MIR4512, MIR4515, MIR4530, MIR4637, MIR4661, MIR4664, MIR4666B, MIR4669, MIR4670, MIR4674, MIR4703, MIR4708, MIR4716, MIR4727, MIR4734, MIR4754, MIR4766, MIR4787, MIR4790, MIR4795, MIR4799, MIR490, MIR4999,
MIR5087, MIR5089, MIR5091, MIR5188, MIR545, MIR548AW, MIR548B, MIR548X2, MIR552, MIR5588, MIR563, MIR5681A, MIR5681B, MIR5684, MIR5685, MIR5694, MIR5695, MIR5702, MIR5707, MIR578, MIR589, MIR6079, MIR6090, MIR615, MIR623,
MIR629, MIR633, MIR638, MIR6715A, MIR6715B, MIR6781, MIR6790, MIR6799, MIR6811, MIR6841, MIR6853, MIR6854, MIR7-3, MIR7-3HG, MIR7111, MIR7155, MIR7156, MIR759, MIR7849, MIR7851, MIR8066, MIR8074, MIR887, MIR9-3HG, MIR924HG,
MIR933, MIR99AHG, MIRLET7IHG, MIS12, MIS18A, MIS18BP1, MISFA, MISP3, MITD1, MITF, MIX23, MKI67, MKKS, MKLN1, MKLN1-AS, MKNK2, MKRN1, MKRN2, MKRN2OS, MKRN3, MKS1, MLEC, MLF1, MLF1-DT, MLH1,
MLLT1, MLLT10, MLLT3, MLPH, MLST8, MLX, MLXIP, MLYCD, MMAB, MMACHC, MMD, MME, MMP10, MMP2, MMP24OS, MMS22L, MMUT, MNAT1, MNS1, MNT, MNX1, MOAP1, MOB1A, MOB3A, MOB4,
MOCS2, MOCS2-DT, MOCS3, MOGAT2, MOK, MON1A, MON1B, MORC2, MORC3, MORF4L1, MORF4L2, MORN1, MORN2, MORN4, MOSPD2, MOSPD3, MOV10, MPC1, MPC2, MPDU1, MPDU1-AS1, MPDZ, MPHOSPH10, MPHOSPH10P1, MPHOSPH6,
MPHOSPH8, MPHOSPH9, MPIG6B, MPLKIP, MPND, MPP1, MPP7, MPPE1, MPRIP, MPST, MPV17, MPV17L2, MPZL1, MPZL2, MRFAP1L1, MRGPRX13P, MRM1, MRM2, MRM3, MRNIP, MRNIP-DT, MRO, MROCKI, MROH1, MROH6,
MROH8, MROH9, MRPL1, MRPL10, MRPL11, MRPL12, MRPL13, MRPL15, MRPL16, MRPL17, MRPL18, MRPL19, MRPL2, MRPL20, MRPL20-AS1, MRPL21, MRPL22, MRPL24, MRPL27, MRPL28, MRPL3, MRPL30, MRPL33, MRPL34, MRPL35,
MRPL36, MRPL37, MRPL38, MRPL39, MRPL4, MRPL40, MRPL41, MRPL42, MRPL42P6, MRPL44, MRPL46, MRPL47, MRPL48, MRPL49, MRPL50, MRPL51, MRPL53, MRPL54, MRPL55, MRPL57, MRPL58, MRPL9, MRPS10, MRPS11, MRPS12,
MRPS14, MRPS15, MRPS16, MRPS17, MRPS18A, MRPS18C, MRPS2, MRPS21, MRPS22, MRPS23, MRPS24, MRPS25, MRPS26, MRPS27, MRPS28, MRPS30, MRPS30-DT, MRPS31, MRPS31P1, MRPS31P5, MRPS33, MRPS34, MRPS35, MRPS6, MRPS7,
MRRF, MRTFA, MRTFB, MRTO4, MS4A12, MS4A18, MSANTD4, MSH2, MSH3, MSH5, MSH5-SAPCD1, MSH6, MSI2, MSL1, MSL3, MSMB, MSMO1, MSRA, MST1, MSTO1, MSX1, MT-ND1, MT-ND2, MT-ND6, MT-TA,
MT-TC, MT-TE, MT-TI, MT-TL1, MT-TM, MT-TN, MT-TP, MT-TT, MT-TY, MT1X, MT2A, MTA1, MTA2, MTA3, MTA3P1, MTAP, MTARC1, MTARC2, MTBP, MTCH1, MTCO1P58, MTCO3P12, MTCO3P27, MTCP1, MTDH,
MTERF1, MTERF3, MTERF4, MTF1, MTF2, MTFR2, MTG1, MTG2, MTHFD1, MTHFD1L, MTHFD2, MTHFD2L, MTHFD2P7, MTHFR, MTHFSD, MTIF2, MTIF3, MTMR10, MTMR11, MTMR12, MTMR14, MTMR2, MTMR3, MTMR4, MTMR9,
MTND4LP26, MTND4P16, MTND6P5, MTO1, MTOR, MTOR-AS1, MTR, MTRES1, MTREX, MTRF1, MTRF1L, MTRFR, MTRR, MTSS1, MTURN, MTUS1, MTUS1-DT, MTX1, MTX3, MUC15, MUL1, MUS81, MUTYH, MVB12A, MVD,
MVK, MXD1, MXD4, MXI1, MXRA7, MYADM, MYB, MYBL1, MYBPC1, MYBPHL, MYC, MYCBP, MYCBP2, MYDGF, MYEF2, MYG1, MYH10, MYH14, MYH9, MYH9-DT, MYL11, MYL12-AS1, MYL12A, MYL12B, MYL5,
MYL6B, MYLIP, MYNN, MYO15B, MYO18A, MYO19, MYO1B, MYO1C, MYO1D, MYO1E, MYO3B-AS1, MYO5A, MYO5BP2, MYO5C, MYO9B, MYOM1, MYOM2, MYOT, MYRIP, MYSM1, MYT1, MYZAP, MZF1, MZT2A, MZT2B,
N4BP1, N4BP2L2, NAA20, NAA25, NAA30, NAA35, NAA38, NAA50, NAA60, NAAA, NAALADL2, NAALADL2-AS3, NAB2, NABP1, NABP2, NACA, NACA4P, NACC1, NACC2, NADK, NADSYN1, NAF1, NAGA, NAGLU, NAGPA,
NAIF1, NALT1, NAMPT, NAMPT-AS1, NANS, NAP1L4, NAPEPLD, NAPG, NAPRT, NARF, NARF-AS2, NARS1, NAT1, NAT10, NAT14, NAT2, NAT9, NAV1, NAV2, NAV2-AS3, NAV3, NAXD, NAXE, NBAS, NBEA,
NBN, NBPF1, NBPF11, NBPF12, NBPF25P, NBR1, NBR2, NCALD, NCAM2, NCAPD2, NCAPG, NCAPG2, NCAPH, NCAPH2, NCBP1, NCBP2, NCBP2AS2, NCBP3, NCDN, NCEH1, NCK1, NCK1-DT, NCKAP5L, NCOA2, NCOA3,
NCOA4, NCOA7, NCOA7-AS1, NCOR1, NCOR2, NCSTN, NCSTNP1, NDC1, NDC80, NDE1, NDEL1, NDFIP1, NDOR1, NDRG1, NDST1, NDST2, NDUFA10, NDUFA11, NDUFA12, NDUFA2, NDUFA5, NDUFA6, NDUFA6-DT, NDUFA7, NDUFA9,
NDUFAB1, NDUFAF1, NDUFAF2, NDUFAF3, NDUFAF5, NDUFAF8, NDUFB1, NDUFB11, NDUFB2, NDUFB3, NDUFB5, NDUFB6, NDUFB7, NDUFB9, NDUFC1, NDUFC2, NDUFC2-KCTD14, NDUFS1, NDUFS2, NDUFS3, NDUFS4, NDUFS5, NDUFS6, NDUFS7, NDUFS8,
NDUFV1, NDUFV1-DT, NDUFV2-AS1, NDUFV3, NEAT1, NECAB3, NECAP1, NECTIN1, NECTIN4, NEDD1, NEDD4, NEDD4L, NEGR1, NEIL1, NEK1, NEK10, NEK11, NEK2, NEK2-DT, NEK3, NEK4, NEK7, NEK8, NEK9, NELFA,
NELFB, NELFCD, NELFE, NEMF, NEMP1, NENFP1, NEO1, NET1, NEU1, NEURL1B, NEURL2, NEURL4, NF1, NF1P6, NF2, NFAT5, NFATC1, NFATC2, NFATC2IP, NFATC3, NFATC4, NFE2L1, NFE2L1-DT, NFE2L2, NFE2L3,
NFIA, NFIA-AS1, NFIB, NFIC, NFIX, NFKB1, NFKB2, NFKBIA, NFKBIB, NFKBIL1, NFKBIZ, NFX1, NFXL1, NFYB, NFYC, NGDN, NGLY1, NGRN, NHEJ1, NHLH2, NHLRC3, NHP2, NHSL1, NIBAN2, NID2,
NIF3L1, NIFKP7, NIN, NINL, NIP7, NIPA2, NIPAL3, NIPBL, NIPSNAP1, NIPSNAP2, NKAIN4, NKAP, NKAPD1, NKAPP1, NKILA, NKIRAS2, NKTR, NKX3-2, NLE1, NLGN4X, NLK, NLN, NLRP14, NMBR, NMD3,
NME1, NME1-NME2, NME2, NME5, NME6, NME7, NMNAT1, NMRAL1, NMT1, NMT2, NNMT, NOAZFP, NOC2L, NOC4L, NOCT, NOD1, NODAL, NOL10, NOL11, NOL12, NOL3, NOL6, NOL7, NOL8, NOL9,
NOLC1, NOM1, NONO, NOP10, NOP14, NOP16, NOP2, NOP58, NOP9, NOPCHAP1, NORAD, NOSIP, NOSTRIN, NOTCH1, NOTO, NOVA1, NOVA1-DT, NOX1, NOXA1, NOXO1, NPAS2, NPAT, NPC1, NPC2, NPDC1,
NPEPPS, NPFFR2, NPHP1, NPHP3, NPHP3-ACAD11, NPHP3-AS1, NPHP4, NPIPB2, NPLOC4, NPM1, NPM3, NPNT, NPRL2, NPRL3, NPTN, NPTX2, NPTXR, NR1D2, NR1H2, NR1H3, NR2C1, NR2C2, NR2C2AP, NR4A1, NR4A2,
NR4A3, NR6A1, NRAS, NRAV, NRBF2, NRCAM, NRDC, NRDE2, NREP, NRF1, NRIP1, NRIP3-DT, NRL, NRM, NRP1, NRSN2, NRXN1, NRXN3, NSA2, NSD1, NSD2, NSDHL, NSFL1C, NSG2, NSL1,
NSMAF, NSMCE1, NSMCE1-DT, NSMCE2, NSMCE4A, NSRP1, NSUN2, NSUN3, NSUN4, NSUN5, NSUN6, NT5C2, NT5DC1, NTAN1, NTF3, NTHL1, NTM-AS3, NTMT1, NTN4, NTNG1, NUAK1, NUAK2, NUB1, NUBP2, NUBPL,
NUCB2, NUCKS1, NUDC, NUDCD1, NUDCD2, NUDCD3, NUDT1, NUDT13, NUDT15, NUDT16, NUDT16-DT, NUDT16L1, NUDT16L2P, NUDT17, NUDT18, NUDT19, NUDT2, NUDT21, NUDT22, NUDT3, NUDT5, NUDT6, NUDT8, NUDT9, NUF2,
NUFIP1, NUFIP2, NUMA1, NUMA1-AS1, NUP107, NUP133, NUP153, NUP155, NUP160, NUP188, NUP210L, NUP214, NUP37, NUP42, NUP43, NUP54, NUP58, NUP85, NUP88, NUP93, NUP93-DT, NUP98, NUPR1, NUS1, NUTM1,
NVL, NWD1, NXF1, NXN, NXT1, OAS1, OAZ1, OAZ3, OBI1, OBSL1, OCEL1, ODAD3, ODAD4, ODAM, ODF2, ODF2L, ODR4, OGA, OGDH, OGFOD1, OGFOD2, OGFOD3, OGG1, OGN, OGT,
OIP5-AS1, OLA1, OLAH, OLFM1, OLMALINC, OLR1, OMA1, OMD, ONECUT2, OPA1, OPA3, OPTN, OR10D3, OR10G2, OR13C6P, OR2AT2P, OR2F2, OR2I1, OR2J3, OR2S1P, OR2S2, OR4K2, OR51A2, OR51A4, OR51A7,
OR51C4P, OR51F2, OR51F4P, OR51H1, OR55B1P, OR5M6P, OR6Q1, OR7A5, OR7E14P, OR7E47P, OR7E8P, OR8Q1P, OR9Q1, ORAI1, ORC1, ORC2, ORC3, ORC4, ORC5, ORC6, ORMDL1, ORMDL2, ORMDL3, OS9, OSBP2,
OSBPL10, OSBPL11, OSBPL1A, OSBPL3, OSBPL5, OSBPL6, OSBPL9, OSCP1, OSER1, OSER1-DT, OSGEP, OSGEPL1, OSGEPL1-AS1, OSGIN1, OSR2, OST4, OSTC, OSTM1, OTOR, OTUB1, OTUB2, OTUD1, OTUD5, OTUD6B, OTUD6B-AS1,
OTUD7B, OTULIN, OTULIN-DT, OTULINL, OTX1, OVCA2, OVGP1, OVOL1, OVOL2, OVOS2P, OXA1L, OXA1L-DT, OXCT1, OXLD1, OXNAD1, OXR1, OXSM, OXSR1, OXTR, P2RX4, P2RY14, P3H2, P3H2-AS1, P3H4, P4HA1,
P4HA2, P4HA3, P4HB, PA2G4, PAAF1, PABIR1, PABPC4L, PABPN1, PACRG, PACRGL, PACS1, PACSIN2, PAEP, PAF1, PAFAH1B3, PAFAH2, PAGR1, PAIP1, PAIP2B, PAK1, PAK4, PALB2, PALLD, PALMD, PAM16,
PAN2, PAN3, PANK2, PANK3, PANK4, PANX1, PANX2, PAOX, PAPLN, PAPOLA, PAPSS1, PAQR3, PAQR5-DT, PAQR9-AS1, PARAIL, PARD3B, PARD6A, PARG, PARGP1, PARK7, PARK7P1, PARL, PARM1, PARN, PARP1,
PARP10, PARP11, PARP12, PARP2, PARP3, PARP9, PARPBP, PARS2, PART1, PARVB, PARVG, PASK, PATJ, PATL2, PATZ1, PAWR, PAX6, PAXBP1, PAXIP1, PAXIP1-DT, PBK, PBLD, PBRM1, PBX1, PBX3,
PC, PCAT19, PCBD1, PCBP1, PCBP1-AS1, PCBP2, PCBP2-OT1, PCBP3, PCBP4, PCCA, PCDH1, PCDH12, PCDHB6, PCDHGA5, PCDHGB1, PCDHGC3, PCED1A, PCF11, PCGEM1, PCGF3-AS1, PCGF5, PCID2, PCK2, PCLAF, PCLO,
PCM1, PCMT1, PCMTD1, PCNA, PCNP, PCNT, PCNX2, PCNX3, PCSK4, PCSK6, PCSK7, PCSK9, PCTP, PCYOX1L, PCYT1A, PDAP1, PDCD10, PDCD11, PDCD2, PDCD4, PDCD5, PDCD6, PDCD6IP, PDCD6IPP1, PDCD6IPP2,
PDCD7, PDCL, PDE11A, PDE4B, PDE4D, PDE6A, PDE6D, PDE7A, PDE7B, PDE7B-AS1, PDE8A, PDE9A, PDF, PDGFB, PDGFRB, PDHA1, PDHB, PDHX, PDIA3, PDIA6, PDIK1L, PDK2, PDK3, PDK4, PDLIM1,
PDLIM7, PDP1, PDP2, PDPK1, PDRG1, PDS5A, PDS5B, PDSS1, PDSS2, PDXDC1, PDXDC2P, PDXDC2P-NPIPB14P, PDXK, PDXP, PDXP-DT, PDYN, PDZD2, PDZRN3-AS1, PEAK1, PEBP4, PEDS1, PEDS1-UBE2V1, PEF1, PELP1, PELP1-DT,
PEMT, PEPD, PER1, PER2, PER3, PES1, PET100, PET117, PEX1, PEX10, PEX11B, PEX12, PEX13, PEX14, PEX16, PEX19, PEX2, PEX26, PEX3, PEX39, PEX5, PFAS, PFDN1, PFDN4, PFDN5,
PFDN6, PFKFB2, PFKFB3, PFKFB3-AS1, PFKM, PFN2, PGAM5, PGAP2, PGAP3, PGBD2, PGBD4, PGBD5, PGC, PGCKA1, PGD, PGGT1B, PGK1, PGLS, PGLS-DT, PGLYRP2, PGM3, PGP, PGPEP1, PGS1, PHACTR3,
PHACTR4, PHAF1, PHAX, PHB1, PHB2, PHC1, PHETA1, PHEX-AS1, PHF1, PHF12, PHF13, PHF19, PHF20, PHF20L1, PHF21A, PHF23, PHF5A, PHF7, PHF8, PHGR1, PHIP, PHKA2, PHKB, PHKG1, PHKG2,
PHLDA3, PHLDB1, PHLPP1, PHLPP2, PHPT1, PHRF1, PHTF1, PHTF2, PHYH, PHYHD1, PI4K2A, PI4KA, PIAS2, PIAS3, PIAS4, PICALM, PICK1, PICSAR, PIDD1, PIERCE1, PIERCE2, PIEZO1, PIF1, PIGB, PIGBOS1,
PIGC, PIGF, PIGG, PIGH, PIGK, PIGL, PIGM, PIGN, PIGO, PIGO-AS1, PIGQ, PIGS, PIGT, PIGU, PIGW, PIH1D2, PIK3AP1, PIK3C2A, PIK3C3, PIK3CA, PIK3CB, PIK3CDP1, PIK3IP1, PIK3R1, PIK3R3,
PIK3R4, PIKFYVE, PIM1, PIM3, PIMREG, PIN1, PIN1-DT, PIN4, PINX1, PIP, PIP4K2B, PIP4P1, PIP5K1A, PIP5K1B, PIP5KL1, PIPOX, PISD, PITHD1, PITPNA, PITPNA-AS1, PITPNB, PITPNM2, PITRM1, PITX1, PITX2,
PIWIL1, PIWIL2, PJA2, PJVK, PKD1, PKD2, PKHD1L1, PKIB, PKM, PKMYT1, PKN2, PKNOX1, PKNOX2, PKP1, PKP2, PKP3, PKP4-AS1, PLA2G15, PLA2G2A, PLA2G4A, PLA2G4B, PLA2G4C, PLA2G4E, PLA2G4E-AS1, PLA2G6,
PLA2G7, PLAA, PLAAT4, PLAC8, PLAG1, PLAGL2, PLAT, PLCB2, PLCB4, PLCH1, PLCH2, PLCXD1, PLCZ1, PLD1, PLD3, PLEC, PLEKHA1, PLEKHA3, PLEKHA5, PLEKHA8, PLEKHB1, PLEKHG2, PLEKHG4, PLEKHG5, PLEKHG6,
PLEKHG7, PLEKHH3, PLEKHJ1, PLEKHM3, PLEKHO1, PLEKHO2, PLGRKT, PLIN2, PLIN3, PLK1, PLK3, PLOD2, PLPBP, PLPP1, PLPP5, PLPP6, PLPPR2, PLS1, PLSCR1, PLXDC1, PLXDC2, PMEL, PMEPA1, PMF1, PML,
PMM1, PMP22, PMPCB, PMS1, PMS2, PMS2P3, PMS2P4, PMVK, PNKD, PNKP, PNLIPRP1, PNLIPRP3, PNN, PNO1, PNP, PNPLA6, PNPLA7, PNPLA8, PNPO, PNPT1, PNRC1, POC1A, POC5, POFUT1, POFUT2,
POFUT3, POFUT4, POGK, POGLUT1, POGLUT2, POGZ, POLA1, POLA2, POLD1, POLD3, POLD4, POLDIP2, POLDIP3, POLE, POLE3, POLE4, POLG, POLG-DT, POLG2, POLK, POLL, POLM, POLN, POLQ, POLR1A,
POLR1B, POLR1C, POLR1F, POLR1G, POLR1H, POLR1HASP, POLR2B, POLR2C, POLR2D, POLR2E, POLR2G, POLR2I, POLR2J3-UPK3BL2, POLR2J4, POLR2K, POLR2L, POLR2M, POLR3A, POLR3B, POLR3D, POLR3F, POLR3G, POLR3GL, POLR3K, POLRMT,
POM121, POM121C, POMP, POMT1, POMT2, PON1, PON2, POP1, POP4, POP5, POP7, POPDC3, POR, POT1, POU1F1, POU2F3, POU3F1, PPA2, PPAN, PPAN-P2RY11, PPARA, PPARD, PPARG, PPARGC1A, PPBPP2,
PPCDC, PPDPFL, PPEF1, PPFIA1, PPFIA2, PPFIA2-AS2, PPFIA3, PPFIA4, PPFIBP1, PPFIBP2, PPHLN1, PPIA, PPIAP17, PPIB, PPIE, PPIEL, PPIF, PPIG, PPIH, PPIL1, PPIL2, PPIL3, PPIL4, PPIP5K2, PPM1A,
PPM1B, PPM1G, PPM1H, PPM1J, PPM1K, PPM1K-DT, PPM1L, PPME1, PPOX, PPP1CA, PPP1CB, PPP1CC, PPP1R11, PPP1R12A, PPP1R12B, PPP1R12C, PPP1R13L, PPP1R15B, PPP1R16A, PPP1R2, PPP1R35, PPP1R36, PPP1R37, PPP1R3B, PPP1R3D,
PPP1R3E, PPP1R3F, PPP1R7, PPP1R8, PPP1R9B, PPP2CB, PPP2R1A, PPP2R1B, PPP2R2A, PPP2R2D, PPP2R3A, PPP2R3B, PPP2R3C, PPP2R5A, PPP2R5B, PPP2R5C, PPP2R5E, PPP3CA, PPP3CA-DT, PPP3CB, PPP3CB-AS1, PPP3R1, PPP4C, PPP4R1, PPP4R2,
PPP4R3A, PPP4R3B, PPP4R3B-DT, PPP5D1P, PPP6C, PPP6R1, PPP6R3, PPRC1, PPWD1, PRAC1, PRAC2, PRADC1, PRAF2, PRAME, PRAME-AS, PRC1, PRCC, PRCP, PRDM1, PRDM10, PRDM11, PRDM2, PRDX1, PRDX2, PRDX4,
PRELID1, PRELID3A, PRELID3B, PREP, PREX2, PRH1, PRH1-PRR4, PRICKLE2, PRICKLE2-AS3, PRIM2, PRIM2BP, PRIMPOL, PRKAA1, PRKAB1, PRKAB1-AS1, PRKAB2, PRKACA, PRKACB, PRKAG1, PRKAG2-AS2, PRKAR1A, PRKAR2B, PRKCD, PRKCH, PRKCH-AS2,
PRKCI, PRKCSH, PRKCZ, PRKCZ-DT, PRKD1, PRKDC, PRKG2, PRKRIP1, PRMT1, PRMT3, PRMT5, PRMT5-DT, PRMT7, PRNP, PROM2, PRORP, PROSER1, PROSER2, PROSER2-AS1, PROSER3, PROX2, PRPF18, PRPF19, PRPF3, PRPF31,
PRPF38A, PRPF39, PRPF4, PRPF40A, PRPF40B, PRPF6, PRPF8, PRPSAP1, PRPSAP2, PRR11, PRR12, PRR13, PRR14, PRR14L, PRR18, PRR3, PRR4, PRR5L, PRRC2A, PRRC2C, PRRG2, PRRG4, PRRT1B, PRRT2, PRRT3-AS1,
PRSS23, PRSS27, PRUNE1, PRXL2C, PSAT1, PSCA, PSD4, PSEN1, PSEN2, PSENEN, PSG8-AS1, PSIP1, PSKH1, PSMA1, PSMA3-AS1, PSMA5, PSMA6, PSMA7, PSMB1, PSMB10, PSMB3, PSMB6, PSMB7, PSMB9, PSMC1,
PSMC2, PSMC3, PSMC3IP, PSMC4, PSMC6, PSMD1, PSMD11, PSMD12, PSMD13, PSMD14, PSMD14-DT, PSMD2, PSMD3, PSMD4, PSMD6, PSMD8, PSMD9, PSME2, PSME3, PSME3IP1, PSMF1, PSMG1, PSMG2, PSMG3, PSMG3-AS1,
PSMG4, PSPH, PSRC1, PSTK, PTAR1, PTBP1, PTBP2, PTBP3, PTCD1, PTCD2, PTCD3, PTCH1, PTDSS1, PTDSS2, PTEN, PTGES2, PTGES2-DT, PTGES3, PTGR3, PTGS2, PTH1R, PTHLH, PTK2, PTK2B, PTK6,
PTMA, PTOV1, PTOV1-AS1, PTP4A1, PTP4A2, PTPA, PTPMT1, PTPN1, PTPN11, PTPN13, PTPN2, PTPN23, PTPN23-DT, PTPN4, PTPN6, PTPN9, PTPRB, PTPRF, PTPRG, PTPRH, PTPRK, PTPRM, PTPRN2, PTPRR, PTRH1,
PTRH2, PUF60, PUM1, PUM2, PUM3, PURA, PURB, PURG, PUS1, PUS10, PUS7L, PUSL1, PVT1, PWP1, PWWP2A, PXDNL, PXK, PXMP2, PXN-AS1, PXT1, PXYLP1, PYCR1, PYCR2, PYCR3, PYGL,
PYGO2, PYM1, PYROXD1, PYROXD2, PYURF, QARS1, QKI, QPCTL, QRFP, QRICH1, QRSL1, QSOX1, QSOX2, QTMAN, QTRT1, QTRT2, R3HCC1, R3HCC1L, R3HDM1, R3HDM2, R3HDM2-DT, R3HDM4, RAB11A, RAB11B, RAB11B-AS1,
RAB11FIP2, RAB11FIP4, RAB11FIP5, RAB14, RAB17, RAB17-DT, RAB18, RAB1A, RAB1B, RAB24, RAB26, RAB27A, RAB28, RAB2A, RAB2B, RAB30, RAB30-DT, RAB31, RAB32, RAB33B, RAB33B-AS1, RAB35, RAB37, RAB39A, RAB3A
